ORAI3
Homo sapiens, miEAA, miRTarBase mature

microRNAs (2):
- hsa-miR-18a-5p
- hsa-miR-335-5p
